Organism: Homo sapiens
Source: Rat Genome Database disease ontology annotations
Evidence codes: IAGP association of genotype and phenotype

Genes annotated directly (1):
- SMARCE1 (SWI/SNF related BAF chromatin remodeling complex subunit E1): IAGP from ClinVar PMID:27993330

Disease: clear cell meningioma
Identifier: DOID:4210
Parent terms: is a meningioma
